chromosomal DNA methylation maintenance following DNA replication
Gallus gallus, Gene Ontology annotations

The process that maintains methylated cytosine in newly synthesized DNA following DNA replication. After the establishment of novel DNA methylation marks, the newly created patterns must be faithfully transmitted by maintenance DNA methyltransferases during cell division.

Identifier: GO:0141119
Synonyms: DNA methylation maintenance following cell division; DNA methylation maintenance following DNA replication; genome methylation maintenance following DNA replication
Parent terms: is a chromatin organization
Aspect: biological process
Evidence codes: IEA electronic annotation; ISS sequence or structural similarity

Genes annotated directly (2):
- DNMT1 (DNA methyltransferase 1): involved in, IEA; ISS
- UHRF1 (ubiquitin like with PHD and ring finger domains 1): involved in, IEA
